Organism: Caenorhabditis elegans
Source: Gene Ontology annotations
Aspect: molecular function
Evidence codes: IBA biological aspect of ancestor; IDA direct assay; IEA electronic annotation; IMP mutant phenotype; ISS sequence or structural similarity

Genes annotated directly (5):
- abl-1 (F-actin binding domain-containing protein;Tyrosine-protein kinase;Tyrosine-protein kinase abl-1): enables, IEA; ISS PMID:15273685
- ddr-1 (Discoidin domain-containing receptor A): enables, IBA
- pig-1 (Maternal embryonic leucine zipper kinase): enables, IBA
- src-1 (Tyrosine protein-kinase src-1): enables, IDA PMID:19210548; IEA; IBA; ISS (has input ephx-1) PMID:33963050
- Y38H6C.20 (Protein kinase domain-containing protein): enables, IBA

Genes annotated directly: enables, IEA (10):
Y116A8C.38, sid-3, C18H7.4, R05H5.4, C03B1.5, Y116A8C.24, ZC581.7, Y43C5B.2, ark-1, kin-24

Genes annotated directly: enables, IEA; IBA (29):
C25A8.5, C34F11.5, C35E7.10, C55C3.4, csk-1, F22B3.8, F23C8.7, F26E4.5, F57B9.8, F59A3.8, frk-1, K09B11.5, kin-14, kin-21, kin-26, kin-5, M176.9, R11E3.1, spe-8, src-2, T06C10.3, T21G5.1, T25B9.4, T25B9.5, W01B6.5,
Y47G6A.5, Y52D5A.2, Y69E1A.3, ZK622.1

Shown not to apply (1):
- kin-32 (Inactive tyrosine-protein kinase kin-32): enables, IMP PMID:18297732

GO term: non-membrane spanning protein tyrosine kinase activity
Catalysis of the reaction: ATP + protein L-tyrosine = ADP + protein L-tyrosine phosphate by a non-membrane spanning protein.
Identifier: GO:0004715
Parent terms: is a protein tyrosine kinase activity
